Organism: Rattus norvegicus
Source: Rat Genome Database disease ontology annotations
Evidence codes: IEP expression pattern; ISO sequence orthology

Genes annotated directly (6):
- Fas (Fas cell surface death receptor): IEP PMID:28501275 | susceptibility, ISO PMID:30066360
- Faslg (Fas ligand): IEP PMID:28501275 | susceptibility, ISO PMID:30066360
- Cd40lg (CD40 ligand): ISO PMID:23241952
- Erbb2 (erb-b2 receptor tyrosine kinase 2): ISO PMID:9158311
- Adamts13 (ADAM metallopeptidase with thrombospondin type 1 motif, 13): ISO PMID:12969811
- Ahsp (alpha hemoglobin stabilizing protein): ISO PMID:18347943

Disease: HELLP syndrome
A severe pre-eclampsia characterized by hemolysis, elevated liver enzyme and low platelet count.
Identifier: DOID:13133
Synonyms: hemolysis, elevated liver enzymes, lowered platelets
Parent terms: is a severe pre-eclampsia; is a syndrome
